# dermatomyositis

Organism: Rattus norvegicus
Source: Rat Genome Database disease ontology annotations
Evidence codes: ISO sequence orthology; ISS sequence or structural similarity

A myositis that results in inflammation located in muscle or located in skin where a skin rash is often seen prior to the onset of muscle weakness. The disease may result from either a viral infection or an autoimmune reaction.

Genes annotated directly (27):
- Cx3cl1 (C-X3-C motif chemokine ligand 1): ISO PMID:22394569
- Mmp9 (matrix metallopeptidase 9): ISO PMID:11157561
- Angptl2 (angiopoietin-like 2): ISS from MouseDO
- C9 (complement C9): ISO from CTD PMID:11359403
- Tlr4 (toll-like receptor 4): ISO PMID:19953283
- Slit2 (slit guidance ligand 2): ISO PMID:32213157
- Mbl2 (mannose binding lectin 2): susceptibility, ISO PMID:12485445
- Pms1 (PMS1 homolog 1, mismatch repair system component): ISO PMID:15856462
- Ccr2 (C-C motif chemokine receptor 2): ISO PMID:15772970
- Stat4 (signal transducer and activator of transcription 4): ISO PMID:22402141
- Robo1 (roundabout guidance receptor 1): ISO PMID:32213157
- Tnf (tumor necrosis factor): ISO from CTD PMID:19035492
- Il18 (interleukin 18): ISO PMID:20601655
- Mmp1 (matrix metallopeptidase 1): ISO PMID:11157561
- Il4 (interleukin 4): ISO PMID:19953283
- Cd40lg (CD40 ligand): ISO PMID:18050371
- C2 (complement C2): ISO from CTD PMID:3501473
- Hgf (hepatocyte growth factor): disease progression, ISO PMID:8952317
- Tlr2 (toll-like receptor 2): ISO PMID:19953283
- Tlr9 (toll-like receptor 9): ISO PMID:19953283
- Thbd (thrombomodulin): ISO PMID:17899683
- Ifng (interferon gamma): ISO PMID:19953283
- Il1b (interleukin 1 beta): ISO from CTD PMID:19035492
- Fas (Fas cell surface death receptor): ISO PMID:9182923
- Il1a (interleukin 1 alpha): ISO from CTD PMID:19035492
- Cd40 (CD40 molecule): ISO PMID:18050371
- Cd36 (CD36 molecule): ISO PMID:17572512

Further genes annotated to more specific terms (14):
- Cfb (complement factor B)
- Tnfrsf13b (TNF receptor superfamily member 13B)
- Serpina1 (serpin family A member 1)
- Dock11 (dedicator of cytokinesis 11)
- Havcr2 (hepatitis A virus cellular receptor 2)
- Gstm1 (glutathione S-transferase mu 1)
- Lta (lymphotoxin alpha)
- Otulin (OTU deubiquitinase with linear linkage specificity)
- Psmb8 (proteasome 20S subunit beta 8)
- C3 (complement C3)
- Ikbkg (inhibitor of nuclear factor kappa B kinase regulatory subunit gamma)
- RT1-CE13 (RT1 class I, locus CE13)
- Vdr (vitamin D receptor)
- RT1-Ba (RT1 class II, locus Ba)

Identifier: DOID:10223
Synonyms: dermatopolymyositis; polymyositis-dermatomyositis; polymyositis with skin involvement
Parent terms: is a polymyositis; is a skin disease; is a connective tissue disease
Child terms with annotated genes: panniculitis (14); Amyopathic Dermatomyositis (1)
